# KRT3 (keratin 3)

Organism: Homo sapiens
Source: TFLink, small- and large-scale evidence

Targets (1):
- TNF (tumor necrosis factor)
